# CERAMIDE LEVELS (C24:0)

Organism: Homo sapiens
Source: Enrichr library GWAS Catalog 2025
Set type: genes mapped to variants associated with a trait
Resource: https://www.ebi.ac.uk/gwas

Genes (12):
CTIF, EIF2D, KIF17, LEMD1, MICAL2, PLCG2, PREPL, RDH10, SDK1, SPTLC3, SYT4, ZMIZ1
